# Intervertebral Disc Degeneration

Organism: Homo sapiens
Source: Enrichr library DisGeNET
Set type: genes associated with a disease
Resource: https://www.disgenet.org

Genes (101):
- SOST (sclerostin)
- LGALS3 (galectin 3)
- SIRT6 (sirtuin 6)
- COL9A2 (collagen type IX alpha 2 chain)
- BGN (biglycan)
- BCL2 (BCL2 apoptosis regulator)
- IL22 (interleukin 22)
- MMP3 (matrix metallopeptidase 3)
- BMP7 (bone morphogenetic protein 7)
- CDA (cytidine deaminase)
- MAP3K9 (mitogen-activated protein kinase kinase kinase 9)
- MIR93 (microRNA 93)
- EGLN1 (egl-9 family hypoxia inducible factor 1)
- ADAMTS1 (ADAM metallopeptidase with thrombospondin type 1 motif 1)
- MMP2 (matrix metallopeptidase 2)
- CRK (CRK proto-oncogene, adaptor protein)
- SULF1 (sulfatase 1)
- KRT5 (keratin 5)
- GDF5 (growth differentiation factor 5)
- SHOX2 (SHOX homeobox 2)
- MAPK14 (mitogen-activated protein kinase 14)
- IL17C (interleukin 17C)
- MATN3 (matrilin 3)
- EGLN3 (egl-9 family hypoxia inducible factor 3)
- FOXC2 (forkhead box C2)
- MIR21 (microRNA 21)
- CD74 (CD74 molecule)
- GLI1 (GLI family zinc finger 1)
- IL1A (interleukin 1 alpha)
- MIR15A (microRNA 15a)
- LMNA (lamin A/C)
- BMP2 (bone morphogenetic protein 2)
- HGD (homogentisate 1,2-dioxygenase)
- MIR10B (microRNA 10b)
- COMT (catechol-O-methyltransferase)
- MIR193A (microRNA 193a)
- FLNB (filamin B)
- EIF1 (eukaryotic translation initiation factor 1)
- TNF (tumor necrosis factor)
- IL21 (interleukin 21)
- CASP3 (caspase 3)
- MIR155 (microRNA 155)
- RNF19A (ring finger protein 19A, RBR E3 ubiquitin protein ligase)
- SPARC (secreted protein acidic and cysteine rich)
- ACAN (aggrecan)
- TGFB1 (transforming growth factor beta 1)
- MIR132 (microRNA 132)
- VDR (vitamin D receptor)
- IVD (isovaleryl-CoA dehydrogenase)
- PTEN (phosphatase and tensin homolog)
- CILP (cartilage intermediate layer protein)
- COL2A1 (collagen type II alpha 1 chain)
- COL9A3 (collagen type IX alpha 3 chain)
- CALCA (calcitonin related polypeptide alpha)
- MMP1 (matrix metallopeptidase 1)
- MIR494 (microRNA 494)
- NPPA (natriuretic peptide A)
- GRN (granulin precursor)
- NFKB1 (nuclear factor kappa B subunit 1)
- AHSA1 (activator of HSP90 ATPase activity 1)
- AIMP2 (aminoacyl tRNA synthetase complex interacting multifunctional protein 2)
- POLDIP2 (DNA polymerase delta interacting protein 2)
- NGF (nerve growth factor)
- RREB1 (ras responsive element binding protein 1)
- ADAMTS5 (ADAM metallopeptidase with thrombospondin type 1 motif 5)
- CCL3 (C-C motif chemokine ligand 3)
- TIMP3 (TIMP metallopeptidase inhibitor 3)
- MIR3150A (microRNA 3150a)
- SOX9 (SRY-box transcription factor 9)
- PDLIM7 (PDZ and LIM domain 7)
- SMAD3 (SMAD family member 3)
- CASP1 (caspase 1)
- XYLT1 (xylosyltransferase 1)
- MMP13 (matrix metallopeptidase 13)
- MMP14 (matrix metallopeptidase 14)
- NLRP3 (NLR family pyrin domain containing 3)
- SMURF2 (SMAD specific E3 ubiquitin protein ligase 2)
- GRAP2 (GRB2 related adaptor protein 2)
- IL1RN (interleukin 1 receptor antagonist)
- IL6 (interleukin 6)
- MAPK1 (mitogen-activated protein kinase 1)
- SPP1 (secreted phosphoprotein 1)
- NFIX (nuclear factor I X)
- IGFBP6 (insulin like growth factor binding protein 6)
- ADAMTS4 (ADAM metallopeptidase with thrombospondin type 1 motif 4)
- THBS2 (thrombospondin 2)
- IL1B (interleukin 1 beta)
- CCN2 (cellular communication network factor 2)
- CTNNB1 (catenin beta 1)
- SHOX (SHOX homeobox)
- ASPN (asporin)
- MIR125A (microRNA 125a)
- TIMP1 (TIMP metallopeptidase inhibitor 1)
- HOXD10 (homeobox D10)
- SRR (serine racemase)
- EDN1 (endothelin 1)
- MIR127 (microRNA 127)
- SIRT1 (sirtuin 1)
- COL11A2 (collagen type XI alpha 2 chain)
- LTF (lactotransferrin)
- HMOX1 (heme oxygenase 1)
